# GW305178X

Organism: Homo sapiens
Source: Probes & Drugs

Targets (20):
- CDK2 (cyclin dependent kinase 2): inhibitor; biochemical pActivity 6.87
- TTK (TTK protein kinase): inhibitor; biochemical pActivity 5.95
- STK3 (serine/threonine kinase 3): inhibitor; biochemical pActivity 5.8
- NUAK1 (NUAK family kinase 1): inhibitor
- CDKL5 (cyclin dependent kinase like 5): inhibitor; biochemical pActivity 6.06
- CSNK2A1 (casein kinase 2 alpha 1): inhibitor; biochemical pActivity 5.63
- PRKACG (protein kinase cAMP-activated catalytic subunit gamma): inhibitor; biochemical pActivity 5.99
- CDK5 (cyclin dependent kinase 5): inhibitor; biochemical pActivity 6.11
- CDK17 (cyclin dependent kinase 17): inhibitor; biochemical pActivity 6.26
- CDK1 (cyclin dependent kinase 1): biochemical pActivity 7.92
- CDK9 (cyclin dependent kinase 9): inhibitor; biochemical pActivity 5.92
- STK4 (serine/threonine kinase 4): inhibitor; biochemical pActivity 5.87
- AAK1 (AP2 associated kinase 1): inhibitor; biochemical pActivity 5.87
- CSNK2A3 (casein kinase 2 alpha 3): inhibitor; biochemical pActivity 5.63
- MYLK3 (myosin light chain kinase 3): inhibitor
- BMP2K (BMP2 inducible kinase): inhibitor; biochemical pActivity 5.82
- CDK16 (cyclin dependent kinase 16): inhibitor
- CCNA2 (cyclin A2): cellular pActivity 8.8
- STK26 (serine/threonine kinase 26): inhibitor; biochemical pActivity 5.66
- CSNK2A2 (casein kinase 2 alpha 2): inhibitor; biochemical pActivity 5.78
